Organism: Homo sapiens
Source: Enrichr library Rare Diseases AutoRIF ARCHS4 Predictions
Set type: genes associated with a disease
Resource: https://amp.pharm.mssm.edu/geneshot/

Genes (200):
ABCA2, ACSL6, ADAM11, ADGRB2, AGAP2, AK5, APBB1, APLP1, ARNT2, ASPNAT, ATP1A3, ATP1B2, ATP2B2, ATP2B3, ATP6V0A1, B3GAT1, BRSK1, BSN, CA11, CABP1, CADM3, CAMK2A, CAMK2B, CAMKK2, CARNS1,
CASKIN1, CDK18, CEND1, CERCAM, CHD5, CHN1, CHRM1, CLIP3, CLSTN3, CNDP1, CNP, CNTNAP1, CPLX1, CPLX2, CPNE6, DBNDD2, DIRAS2, DLG4, DLGAP1, DLGAP3, DMTN, DNAJC6, DNM1, DNM3, DOCK3,
EPB41L1, ERMN, FA2H, FAIM2, FAM131B, FAM163B, FBXL16, FGF1, GABBR1, GABRA1, GABRD, GAS7, GDI1, GNAO1, GPR37, GPR37L1, GPRC5B, GRIN1, GRIN2C, HAPLN2, HCN2, HECTD4, HPCA, HPCAL4, IDS,
IQSEC3, JPH3, KCNA2, KCNC1, KCNH3, KCNJ10, KCNJ9, KCNQ2, KCNT1, KIAA0513, KIF1A, KIF5A, LGI3, LMTK1, LMTK3, LYNX1, MAG, MAP1A, MAP6D1, MAPK8IP1, MAPK8IP2, MAPRE3, MAPT, MAST1, MBP,
MCF2L, MOBP, MOG, MTURN, MYRF, NAPB, NCDN, NCS1, NDRG2, NDRG4, NFASC, NGEF, NPTXR, NRGN, NRXN2, OLFM1, OPALIN, PACSIN1, PAQR6, PDZD4, PEX5L, PHF24, PHYHIP, PIANP, PKD1,
PLEKHB1, PLEKHH1, PLP1, PNMA8B, PPFIA4, PPP2R2C, PPP3R1, PRKAR1B, PRKCZ, PRR18, PRRT1, PSD, PTGDS, QDPR, RAB11FIP4, RAB3A, RAB6B, RAP1GAP, RAPGEF4, RASGRF1, RBFOX3, RIMS3, RP5-1187M17.10, RPH3A, RUNDC3A,
SCAMP5, SCD5, SCN1B, SCN2B, SEC14L5, SEPTIN4, SEPTIN5, SLC12A5, SLC17A7, SLC1A2, SLC22A17, SLC6A1, SLC6A17, SLC6A7, SLC8A2, SLCO1A2, SNAP25, SNAP91, SNCB, SNPH, SPTBN4, SRCIN1, STX1B, STXBP1, SULT4A1,
SV2B, SYN1, SYN2, SYNGR1, SYP, SYT1, SYT11, THRA, TMEM130, TMEM144, TMEM151A, TMEM151B, TMEM235, TMEM59L, TMOD2, TPPP, TTC7B, TTLL7, TUBB4A, UNC13A, UNC5A, VAMP2, VSNL1, WBP2, ZNF365

Set: Tremor hereditary essential 2
